# Kinome_3713

Organism: Homo sapiens
Source: DSigDB
Evidence: kinase inhibitor profiling, Roche panel

Targets (1):
- CDK8 (cyclin dependent kinase 8): Ki 7.94328 nM
